# IL6-mediated signaling events

Organism: Rattus norvegicus
Source: NCI-Nature Pathway Interaction Database, Enrichment Map gene sets
Note: members projected from human orthologs

Genes (44):
Irf1, Foxo1, Il6r, Mapk11, Stat3, Ptpre, Mcl1, Lbp, Ptpn11, Lmo4, Mapk14, Myc, Rac1, Pias1, Il6, Pik3r1, Junb, Map2k6, Crp, Sos1, Akt1, Hck, Fgg, Pias3, Cebpb,
Mitf, Timp1, Prkcd, Hsp90b1, Jak2, Bcl2l1, Gab2, Vav1, A2m, Gab1, Grb2, Stat1, Map2k4, Tnfsf11, Fos, Socs3, Jak1, Jun, Il6st
